GO term: neuropilin binding
Species: Danio rerio
Database: Gene Ontology annotations
Description: Binding to a member of the neuropilin family.
Identifier: GO:0038191
Synonyms: neuropilin-binding; Nrp binding
Parent terms: is a signaling receptor binding
Aspect: molecular function
Evidence codes: IBA biological aspect of ancestor; IDA direct assay; IEA electronic annotation

Genes annotated directly (6):
- abl1 (ABL proto-oncogene 1, non-receptor tyrosine kinase): enables, IEA
- sema3b (sema domain, immunoglobulin domain (Ig), short basic domain, secreted, (semaphorin) 3B): enables, IDA PMID:31349972; IBA
- sema3c (sema domain, immunoglobulin domain (Ig), short basic domain, secreted, (semaphorin) 3C): enables, IDA PMID:31349972; IBA
- sema3d (sema domain, immunoglobulin domain (Ig), short basic domain, secreted, (semaphorin) 3D): enables, IDA PMID:31349972; IBA
- sema3e (sema domain, immunoglobulin domain (Ig), short basic domain, secreted, (semaphorin) 3E): enables, IDA PMID:31349972; IBA
- sema3fb (sema domain, immunoglobulin domain (Ig), short basic domain, secreted, (semaphorin) 3Fb): enables, IDA PMID:31349972

Genes annotated directly: enables, IBA (10):
sema3ab sema4e sema3aa sema4aa si:dkey-49n23.1 si:ch211-113g11.6 sema4ab sema4d sema4gb sema4f

Shown not to apply (1):
- sema7a (semaphorin 7A (JohnMiltonHagen blood group)): enables, IBA
